microRNA set: Slc35f5
Species: Mus musculus
Database: miEAA, NPInter mature

microRNAs (6):
- mmu-miR-717
- mmu-miR-291a-3p
- mmu-miR-6240
- mmu-miR-675-3p
- mmu-miR-291b-3p
- mmu-miR-341-3p
